Organism: Homo sapiens
Source: Rat Genome Database disease ontology annotations
Evidence codes: IAGP association of genotype and phenotype

Genes annotated directly (2):
- AC109446.2: IAGP from ClinVar PMID:25741868
- XYLT1 (xylosyltransferase 1): IAGP from ClinVar; IAGP from OMIM; IAGP from ClinVar PMID:24581741; 1 more

Disease: Desbuquois Dysplasia 2
Desbuquois dysplasia-2 (DBQD2) is caused by homozygous or compound heterozygous mutation in the XYLT1 gene on chromosome 16p12.
Identifier: DOID:9001046
Synonyms: Baratela-Scott syndrome; DBQD2
Parent terms: is a Desbuquois dysplasia
